Organism: Drosophila melanogaster
Source: Alliance of Genome Resources disease annotations
Evidence codes: IEA electronic annotation

Associated genes (11):
- Cyp304a1 (Cytochrome P450 304a1): implicated via orthology, IEA based on CYP2C19 (Hsa)
- Pdh (Photoreceptor dehydrogenase): marker via orthology, IEA based on Hpgd (Rno)
- Cyp303a1 (Cytochrome P450 303a1): implicated via orthology, IEA based on CYP2C19 (Hsa)
- Cyp305a1 (Cytochrome P450 305a1): implicated via orthology, IEA based on CYP2C19 (Hsa)
- Adhr (Adh-related): marker via orthology, IEA based on Hpgd (Rno)
- Ho (Heme oxygenase): implicated via orthology, IEA based on Hmox1 (Rno)
- Cyp18a1 (Cytochrome P450 18a1): implicated via orthology, IEA based on CYP2C19 (Hsa)
- CG4842 (uncharacterized protein): marker via orthology, IEA based on Hpgd (Rno)
- CG18814 (uncharacterized protein): marker via orthology, IEA based on Hpgd (Rno)
- Adh (Alcohol dehydrogenase): marker via orthology, IEA based on Hpgd (Rno)
- Fbp2 (Fat body protein 2): marker via orthology, IEA based on Hpgd (Rno)

Further genes annotated to more specific terms (45):
- foxo (forkhead box, sub-group O)
- kay (kayak)
- Dcp-1 (Death caspase-1)
- CG33177 (uncharacterized protein)
- CatB (Catalase B)
- Idua (alpha-L-iduronidase)
- Spn27A (Serpin 27A)
- Prosbeta1 (Proteasome beta1 subunit)
- InR (Insulin-like receptor)
- pyd (polychaetoid)
- Spn28Da (Serpin 28Da)
- Nos (Nitric oxide synthase)
- Egfr (Epidermal growth factor receptor)
- Spn43Aa (Serpin 43Aa)
- Mgstl (Microsomal glutathione S-transferase-like)
- Spn28F (Serpin 28F)
- nec (necrotic)
- Irp-1B (Iron regulatory protein 1B)
- rl (rolled)
- Spn47C (Serpin 47C)
- Irp-1A (Iron regulatory protein 1A)
- Drice (Death related ICE-like caspase)
- Decay (Death executioner caspase related to Apopain/Yama)
- Spn53F (Serpin 53F)
- Spn55B (Serpin 55B)
- CG3556 (uncharacterized protein)
- Spn42Dd (Serpin 42Dd)
- Spn42Dc (Serpin 42Dc)
- Cat (Catalase)
- nan (nanchung)
- Tg (Transglutaminase)
- Timp (Tissue inhibitor of metalloproteases)
- Spn28B (Serpin 28B)
- Spn88Ea (Serpin 88Ea)
- Hr96 (Hormone receptor-like in 96)
- CG33178 (uncharacterized protein)
- CG7497 (uncharacterized protein)
- Hml (Hemolectin)
- Mvl (Malvolio)
- Stat92E (Signal-transducer and activator of transcription protein at 92E)
- Spn38F (Serpin 38F)
- Mp (Multiplexin)
- Spn88Eb (Serpin 88Eb)
- dpp (decapentaplegic)
- Spn31A (Serpin 31A)

Disease: peptic ulcer disease
Ulcer that occurs in the regions of the GASTROINTESTINAL TRACT which come into contact with GASTRIC JUICE containing PEPSIN and GASTRIC ACID. It occurs when there are defects in the MUCOSA barrier. The common forms of peptic ulcers are associated with HELICOBACTER PYLORI and the consumption of nonsteroidal anti-inflammatory drugs (NSAIDS).
Identifier: DOID:750
Synonyms: acute peptic ulcer with hemorrhage; acute peptic ulcer with hemorrhage and perforation; acute peptic ulcer without hemorrhage and without perforation; gastroduodenal ulcer; gastroduodenal ulcers; marginal ulcer
Parent terms: is a duodenum disease; is a stomach disease; is a Ulcer
Child terms with annotated genes: Zollinger-Ellison syndrome (1); gastric ulcer (32); peptic esophagitis (8); duodenal ulcer (4)
